microRNA set: negative regulation of interleukin-6-mediated signaling pathway (GO:0070104)
Species: Mus musculus
Database: miEAA, GO Annotations indirect mature

microRNAs (22):
mmu-miR-10a-5p, mmu-miR-10b-5p, mmu-miR-1195, mmu-miR-1199-5p, mmu-miR-130a-3p, mmu-miR-142a-3p, mmu-miR-149-5p, mmu-miR-1896, mmu-miR-1934-5p, mmu-miR-24-3p, mmu-miR-290a-5p, mmu-miR-292a-5p, mmu-miR-301b-3p, mmu-miR-3082-5p, mmu-miR-3089-5p, mmu-miR-339-5p, mmu-miR-425-5p, mmu-miR-467f, mmu-miR-665-3p, mmu-miR-669m-3p, mmu-miR-706, mmu-miR-804
